Organism: Homo sapiens
Source: HGNC gene groups

Members (4):
RTN3, RTN1, RTN4, RTN2

Gene group: Reticulons (RTN)
Reticulons (RTNs in vertebrates and reticulon-like proteins or RNTls in other eukaryotes) are a group of evolutionary conservative proteins residing predominantly in endoplasmic reticulum, primarily playing a role in promoting membrane curvature. In addition, reticulons may play a role in nuclear pore complex formation, vesicle formation, and other processes yet to be defined. They have also been linked to oligodendrocyte roles in inhibition of neurite outgrowth. Some studies link RTNs with Alzheimer's disease and amyotrophic lateral sclerosis.All eukaryotes studied so far carry RTN genes in their genomes. The reticulons are absent only in archaea and bacteria. Mammals have four reticulon genes, RTN1, RTN2, RTN3, RTN4. Plants possess a greater number of reticulon isoforms, with 21 having been identified in the commonly used model organism Arabidopsis thaliana.The genes possess a number of exons and introns and are accordingly spliced into many isoforms. C-terminal region of RTNs contains a highly conservative reticulon homology domain (RHD) while other parts of the protein may vary even within a single organism.A peculiar feature of RTN4's isoform RTN4A (Nogo-A) is its ability to inhibit axonal growth. This reticulon subform is curiously absent in fish, a taxon known for the heightened ability of its CNS to regenerate after injury.  Transmembrane 33 (TMEM33) exogenously suppresses reticulon 4C function and therefore may play a role in dictating membrane curvature through inhibition of reticulon function. References: PMID:12667756, PMID:18177508.
Identifier: HGNC group 2322
